microRNA set: acyl-CoA metabolic process
Species: Mus musculus
Database: miEAA, miRPathDB GO Biological process mature

microRNAs (6):
- mmu-miR-151-5p
- mmu-miR-188-3p
- mmu-miR-1936
- mmu-miR-3074-2-3p
- mmu-miR-5110
- mmu-miR-697
